# positive regulation of metaphase/anaphase transition of cell cycle (GO:1902101)

Organism: Caenorhabditis elegans
Source: WormEnrichr library Coexpression Predicted GO Biological Process 2018
Set type: genes predicted for the term from their co-expression with genes already linked to it

Genes (35):
ani-1, mcm-10, act-2, wee-1.3, rfc-3, sun-1, cyk-4, rad-51, ari-1.4, lin-54, cdk-1, cyb-1, mei-1, scc-1, mcm-7, bub-3, dscc-1, air-1, T19H12.2, ced-9, efl-1, plk-1, mrg-1, isw-1, ran-1,
chk-1, zen-4, pig-1, gld-3, rpa-2, lex-1, nasp-2, drsh-1, pcn-1, icp-1
